Organism: Mus musculus
Source: NCI-Nature Pathway Interaction Database, Enrichment Map gene sets
Note: members projected from human orthologs

Genes (26):
Itga1, Itga10, Itga11, Itga2, Itga2b, Itga3, Itga4, Itga5, Itga6, Itga7, Itga8, Itga9, Itgad, Itgae, Itgal, Itgam, Itgav, Itgax, Itgb1, Itgb2, Itgb3, Itgb4, Itgb5, Itgb6, Itgb7,
Itgb8

Pathway: Integrin family cell surface interactions
